GO term: inositol-1,4,5,6-tetrakisphosphate 6-phosphatase activity
Species: Bos taurus
Database: Gene Ontology annotations
Description: Catalysis of the reaction: 1D-myo-inositol 1,4,5,6-tetrakisphosphate + H2O = 1D-myo-inositol 1,4,5-trisphosphate + phosphate.
Identifier: GO:0030352
Parent terms: is a inositol tetrakisphosphate phosphatase activity
Aspect: molecular function
Evidence codes: IBA biological aspect of ancestor

Genes annotated directly (1):
- MINPP1 (multiple inositol-polyphosphate phosphatase 1): enables, IBA
